Organism: Homo sapiens
Source: DisGeNET, all sources
Class: Congenital Abnormality

Score 0.1 to 0.3 (2):
- HMX1 (H6 family homeobox 1)
- LMX1B (LIM homeobox transcription factor 1 beta)

Score below 0.1, mostly text-mined (4):
AKT1 EPHB2 FGFR2 MAPK1

Disease: Microphakia
UMLS: C0266541
